# adult antennal lobe projection neuron

Organism: Drosophila melanogaster
Source: FlyBase phenotype annotations (phenotypic class, or the anatomical structure affected)

Interneuron whose dendrite innervates the antennal lobe and whose axon innervates some higher brain center - generally the mushroom body calyx and/or the lateral horn.

Genes whose perturbation gives this phenotype (15):
- Atx2 (Ataxin-2): Atx2<X1> (somatic clone) PMID:29772202
- drl (derailed): drl<2> PMID:17934456
- meigo (medial glomeruli): meigo<del> (somatic clone) PMID:23624514; meigo<1> (somatic clone) PMID:23624514
- usp (ultraspiracle): usp<3> PMID:15659487
- babo (baboon): babo<4> PMID:15659487
- TrpRS (Tryptophanyl-tRNA synthetase): TrpRS<4> (somatic clone) PMID:17529987
- D (Dichaete): D<89> PMID:22648855; D<107> PMID:22648855
- Lrp4 (LDL receptor related protein 4): Lrp4<dalek> PMID:28606304
- GlnRS (Glutaminyl-tRNA synthetase): GlnRS<05461> (somatic clone) PMID:17529987
- Tbcd (Tubulin-binding cofactor D): Tbcd<1> (somatic clone) PMID:27666374
- lola (longitudinals lacking): lola<5D2> (somatic clone) PMID:17634136; lola<e76> (somatic clone) PMID:17634136
- Wnt5 (Wnt oncogene analog 5): Wnt5<400> PMID:17934456; Wnt5<unspecified> (pupal stage) PMID:25378162; Wnt5<unspecified> PMID:25378162
- Atg1 (Autophagy-related 1): Atg1<3> (somatic clone) PMID:21589871
- Chi (Chip): Chi<e5.5> PMID:17276922
- N (Notch): N<55e11> PMID:20148759

Further genes annotated to more specific terms (35):
- pros (prospero)
- drosha (drosha)
- spdo (sanpodo)
- caps (capricious)
- Lim1 (LIM homeobox 1)
- ems (empty spiracles)
- Tbcb (Tubulin-binding cofactor B)
- Strip (Striatin interacting protein)
- acj6 (abnormal chemosensory jump 6)
- Fili (Fish-lips)
- Gr28b (Gustatory receptor 28b)
- Toll-6 (Toll-6)
- brm (brahma)
- dom (domino)
- ct (cut)
- Rab5 (Rab5)
- Dcr-1 (Dicer-1)
- sqz (squeeze)
- Sumo (Small ubiquitin like modifier)
- chinmo (Chronologically inappropriate morphogenesis)
- Su(H) (Suppressor of Hairless)
- Dscam1 (Down syndrome cell adhesion molecule 1)
- tko (technical knockout)
- pasha (partner of drosha)
- nub (nubbin)
- Bap55 (Brahma associated protein 55kD)
- HDAC1 (Histone deacetylase 1)
- lwr (lesswright)
- E(Pc) (Enhancer of Polycomb)
- Snr1 (Snf5-related 1)
- tup (tailup)
- velo (veloren)
- AGO1 (Argonaute-1)
- GlyRS (Glycyl-tRNA synthetase)
- SMC1 (Structural maintenance of chromosomes 1)

Identifier: FBbt:00067123
Synonyms: adult ALPN; AL_PN
Parent terms: is a antennal lobe projection neuron; is a adult interneuron; part of adult brain
Child terms with annotated genes: adult antennal lobe projection neuron vPN (5); adult antennal lobe projection neuron lPN (10); adult uniglomerular antennal lobe projection neuron (39); adult multiglomerular antennal lobe projection neuron (1); persistent antennal lobe projection neuron (29); adult antennal lobe projection neuron l2PN (1); adult antennal lobe projection neuron to lateral horn (36); medial antennal lobe tract projection neuron (34); transverse antennal lobe tract projection neuron (1)
